Gene list: BL8428 (SCFD1)
Species: Homo sapiens
Database: Harmonizome dataset NURSA Protein Complexes
Set type: protein complex
Association: protein-protein complex associations by identification of protein in complex recovered using IP-MS
Measurement: protein complex by immuno-precipitation followed by mass spectrometry

Genes (96):
- ACTL6A (actin like 6A)
- ASAP1 (ArfGAP with SH3 domain, ankyrin repeat and PH domain 1)
- BDH2 (3-hydroxybutyrate dehydrogenase 2)
- C4B (complement C4B (Chido/Rodgers blood group))
- CDC5L (cell division cycle 5 like)
- DCD (dermcidin)
- DDX17 (DEAD-box helicase 17)
- DDX21 (DExD-box helicase 21)
- DDX5 (DEAD-box helicase 5)
- DHX9 (DExH-box helicase 9)
- DSP (desmoplakin)
- EEF1A1 (eukaryotic translation elongation factor 1 alpha 1)
- EEF1G (eukaryotic translation elongation factor 1 gamma)
- EXOSC10 (exosome component 10)
- EXOSC4 (exosome component 4)
- FHL3 (four and a half LIM domains 3)
- FLNA (filamin A)
- FNBP4 (formin binding protein 4)
- FRAT2 (FRAT regulator of Wnt signaling pathway 2)
- GTF2I (general transcription factor IIi)
- HCFC1 (host cell factor C1)
- HDAC1 (histone deacetylase 1)
- HECTD3 (HECT domain E3 ubiquitin protein ligase 3)
- HNRNPU (heterogeneous nuclear ribonucleoprotein U)
- HSD17B4 (hydroxysteroid 17-beta dehydrogenase 4)
- HSP90AB1 (heat shock protein 90 alpha family class B member 1)
- HSPA1B (heat shock protein family A (Hsp70) member 1B)
- HSPA2 (heat shock protein family A (Hsp70) member 2)
- HSPA5 (heat shock protein family A (Hsp70) member 5)
- HSPA6 (heat shock protein family A (Hsp70) member 6)
- HSPA8 (heat shock protein family A (Hsp70) member 8)
- HSPB1 (heat shock protein family B (small) member 1)
- ITPK1 (inositol-tetrakisphosphate 1-kinase)
- KHDRBS1 (KH RNA binding domain containing, signal transduction associated 1)
- LMNA (lamin A/C)
- LMNB1 (lamin B1)
- LOC100130283 (uncharacterized LOC100130283)
- MAD1L1 (mitotic arrest deficient 1 like 1)
- MATR3 (matrin 3)
- MDC1 (mediator of DNA damage checkpoint 1)
- MEF2A (myocyte enhancer factor 2A)
- MKI67 (marker of proliferation Ki-67)
- MYH9 (myosin heavy chain 9)
- NAIF1 (nuclear apoptosis inducing factor 1)
- NRAS (NRAS proto-oncogene, GTPase)
- NUCLEOLIN (nucleolin multifunctional protein)
- NUMA1 (nuclear mitotic apparatus protein 1)
- PCMT1 (protein-L-isoaspartate (D-aspartate) O-methyltransferase)
- PDE10A (phosphodiesterase 10A)
- PDE3A (phosphodiesterase 3A)
- PGAM5 (PGAM family member 5, mitochondrial serine/threonine protein phosphatase)
- PLEKHG4 (pleckstrin homology and RhoGEF domain containing G4)
- POLDIP3 (DNA polymerase delta interacting protein 3)
- POLR1E (RNA polymerase I subunit E)
- PRPF19 (pre-mRNA processing factor 19)
- RAB1A (RAB1A, member RAS oncogene family)
- RBBP7 (RB binding protein 7, chromatin remodeling factor)
- RBM15 (RNA binding motif protein 15)
- RIF1 (replication timing regulatory factor 1)
- RPL11 (ribosomal protein L11)
- RPL12 (ribosomal protein L12)
- RPL13 (ribosomal protein L13)
- RPL13A (ribosomal protein L13a)
- RPL18 (ribosomal protein L18)
- RPL7A (ribosomal protein L7a)
- RPS3 (ribosomal protein S3)
- RPS3A (ribosomal protein S3A)
- RPS4X (ribosomal protein S4 X-linked)
- RPS8 (ribosomal protein S8)
- RRP36 (ribosomal RNA processing 36)
- SAR1A (secretion associated Ras related GTPase 1A)
- SEC61G (SEC61 translocon subunit gamma)
- SF3A1 (splicing factor 3a subunit 1)
- SF3B1 (splicing factor 3b subunit 1)
- SF3B2 (splicing factor 3b subunit 2)
- SF3B3 (splicing factor 3b subunit 3)
- SF3B4 (splicing factor 3b subunit 4)
- SNRPA1 (small nuclear ribonucleoprotein polypeptide A')
- TCOF1 (treacle ribosome biogenesis factor 1)
- TOP2A (DNA topoisomerase II alpha)
- TOP2B (DNA topoisomerase II beta)
- TSPYL2 (TSPY like 2)
- TUBA3E (tubulin alpha 3e)
- TUBB (tubulin beta class I)
- TUBB2A (tubulin beta 2A class IIa)
- TUBB4B (tubulin beta 4B class IVb)
- TUBB6 (tubulin beta 6 class V)
- U2AF1 (U2 small nuclear RNA auxiliary factor 1)
- UBA52 (ubiquitin A-52 residue ribosomal protein fusion product 1)
- UBQLN1 (ubiquilin 1)
- UGT2B4 (UDP glucuronosyltransferase family 2 member B4)
- WTAP (WT1 associated protein)
- YBX1 (Y-box binding protein 1)
- ZBTB8A (zinc finger and BTB domain containing 8A)
- ZMYND8 (zinc finger MYND-type containing 8)
- ZNF687 (zinc finger protein 687)
